Relations of Saccharomyces cerevisiae DNA2 in curated interaction databases, through Pathway Commons

DNA2 interacts with LCD1 (IntAct/BioGRID) [PMID 11805826, 16429126]; MRE11 (IntAct/BioGRID) [PMID 20811460]; MSH2 (IntAct) [PMID 16429126]; MSH3 (IntAct) [PMID 16429126]; MSH6 (IntAct) [PMID 16429126]; NAB2 (BioGRID) [PMID 19840948]; PGK1 (IntAct) [PMID 16429126]; PRO1 (IntAct/BioGRID) [PMID 16554755]; RAD51 (IntAct) [PMID 16429126]; RAD52 (IntAct) [PMID 16429126]; SSA2 (IntAct) [PMID 16429126, 19536198]; TOP3 (IntAct/BioGRID) [PMID 20811460].